Gene set: decreased vascular endothelial cell number
Species: Mus musculus (genes given as human orthologs)
Database: Harmonizome dataset MPO Gene-Phenotype Associations
Description: less than normal number of cells lining the vasculature (Mammalian Phenotype Ontology, MP_0006057)
Link: http://www.informatics.jax.org/searches/Phat.cgi?id=MP:0006057
Set type: phenotype
Association: gene-phenotype associations from phenotyping studies of knockout mice
Measurement: association by various assays depending on phenotype

Genes (7):
- BCL2 (BCL2 apoptosis regulator)
- CREBBP (CREB binding lysine acetyltransferase)
- GIT1 (GIT ArfGAP 1)
- NOS3 (nitric oxide synthase 3)
- PTPN12 (protein tyrosine phosphatase non-receptor type 12)
- QKI (QKI, KH domain containing RNA binding)
- VEGFA (vascular endothelial growth factor A)
